Organism: Homo sapiens
Source: ChEA3 tissue library, retina
Content: genes co-expressed with the factor in samples of this tissue

Co-expressed genes (300):
SLFNL1, RP11-451F14.1, RESF1, ATP5PDP4, RPL23AP50, VHL, NUTM2D, AC003080.4, RPS20P4, RP11-274J7.3, ATP6V0E1P1, ATP8A2P2, PDHA1P1, WDR70, ZNF239, CCDC17, RP1-145M24.1, CTPS1, AC124914.3, AC012066.1, FIGNL1, RNF32, SLC37A3, RP11-288K12.1, RP11-1070A24.1,
RPS15AP16, RP11-383B24.3, ZNF652P1, RP11-201O14.2, HSPA8P15, TAF2, RP11-479F13.1, POLR3DP1, GJB7, DOCK4, PHB1P19, NUTM2B, ZNF281, HTR1DP1, RP11-288H12.3, AC104058.1, RPL36AP41, RP11-211A18.1, PARP8, AC021876.4, NDUFB10P2, RP11-211A18.2, STAG3L1, RP11-117N2.2, RP11-182I10.2,
ARF1P2, PDZK1P1, CCNJP2, BLACE, NDUFA3P2, RP11-474D14.2, RP11-686G8.1, RP5-1173P7.1, AC018442.1, ICE1, NUDT13, EEF1B2P7, RP11-495P10.10, RP11-275F13.3, RP11-17G11.1, SLC25A6P3, B4GALNT3, SEPTIN14P19, ATXN7L1, RP11-834C11.7, PHB1P12, HSPE1P26, RP11-420A21.1, AMZ1, TATDN1P1,
USP24, MRPS6P2, RP11-466H18.1, TRRAP, RP11-487E1.2, RP11-473O4.1, AC013467.1, LAP3P1, MKLN1, FOXJ3, RPL23AP2, HNRNPA1P68, RP11-161H23.10, RP11-1029F8.1, NOL9, CPLANE1, RPS16P5, KNOP1P2, GS1-124K5.10, ZFP69, GTF2H2C, RP11-829H16.5, HOXD8, CRIPTOP6, EXO5,
AK3P5, RAB19, CTD-2083E4.5, OFD1P17, GDF15, ERFE, PHKA1P1, TRIML2, TP73, SPDYE8, HSPE1P27, ABTB2, RBM17P2, PABPC1L, NEURL3, TCL1B, RP11-767L7.1, DRC10, CDCP1, POU5F1P5, RP1-261D10.1, HIP1, RP11-8L18.3, RP11-30L15.4, ARPC4-TTLL3,
RP13-1056D16.2, PSMA2P1, EREG, RP11-101O6.2, RP11-646D13.1, CCZ1B, CNTF, RP11-191L9.5, GPR52, MARK3P3, PAX8, TNPO3, RP11-201O14.1, RPL7P25, TATDN2P2, BICD1, ANAPC10P1, ANKHD1, AQP7P1, NFU1P2, DNAJB6, RP11-333E13.2, TRA2B, RP11-812I20.2, RP11-397P13.6,
RPL34P6, CDC42P1, PFN1P2, RP11-687F6.4, RP1-308E4.1, RP11-160A9.3, RCC2, SP1, ST13P14, DROSHA, RPS20P15, MDN1, BMS1P2, RP11-395P16.1, RNF214, ZNF852, ZNHIT6, WTAP, HNRNPA1P49, KDM4A, RAB5CP1, CATSPERZ, TSPAN18, AIMP1P2, RP1-169P22.2,
RP11-536L3.4, TM4SF19, AC013444.1, RP11-429A20.2, ZNF740, RP11-87N3.6, RP11-2J18.1, HOXD9, AC007679.4, TTC17, AC016549.1, AP000662.9, RP11-330C7.3, RP4-597J3.1, ILKAP, ETF1P2, MARK2P17, SPDYE2, TBC1D5, CLDN1, TIMD4, RP11-164H5.1, SLCO4A1, TSSK4, MYSM1,
RP11-767L7.2, PGAM1P11, ZNF35, POM121L7P, MRPL57P8, HMGB3P9, EID3, EIF3FP1, NDUFA8P1, ADGB, ANKRD50, HAVCR1, RP4-800G7.3, RP11-403I13.10, SPEN, SRMP2, RP13-492C18.2, RP11-239C9.1, FANCC, RP1-224A6.8, CTA-313A17.2, POLR1B, CTD-2179L22.1, IL6, RP11-864N7.2,
CEP85, DNAJC19P7, INTS7, B3GALNT1P1, ZNF827, RP11-1029M24.4, AC002075.3, RPL36AP33, FOXN2, RAB3D, CHORDC1, FDPSP3, RP11-713C19.1, SPDYE6, RPL5P4, IRAK2, AC008810.1, AL135745.1, CEPT1, CBL, RP4-800M22.2, RP11-50I19.1, RP11-55J15.2, AGAP6, CEP72,
RARRES2P6, CTD-2553L13.7, RPS15AP6, FGD6, PRKAR2A, RBM19, RP11-677M14.6, SPDYE1, KRT18P31, BANF1P4, DIO1, METAP1D, FLNB, ZMYM1, PSORS1C2, ITGB3BP, UBR4, GJA9, RP11-318C24.1, RP11-129B9.2, TM4SF19-DYNLT2B, PPP1R8P1, DUXAP8, ERBB3, AC005488.11,
PAX2, CTB-20D2.1, DOCK3, PELI1, RP11-24B13.2, EXOG, PM20D1, GPSM2, RP5-864K19.6, TNFSF18, MRPL42P6, DAQB-143M3.10, RP11-345P4.6, ZNF354A, AP004290.1, RP11-102M11.1, MMP17, FAM186B, RP11-647O20.1, NIPBL, RP11-365D23.4, ZNF235, H4C15, MOCOS, RP4-591B8.2

Transcription factor: ZFP69B (ZFP69 zinc finger protein B)
